Relations of Homo sapiens RGS3 in curated interaction databases, through Pathway Commons

RGS3 interacts with ACD (IntAct/BioGRID) [PMID 21044950]; ALOXE3 (BioGRID) [PMID 33961781]; APP (BioGRID) [PMID 21832049]; ARID3B (BioGRID) [PMID 33961781]; ARRB1 (IntAct/BioGRID) [PMID 17620599]; ATG9A (IntAct/BioGRID) [PMID 28514442, 33961781]; CEP44 (IntAct/BioGRID) [PMID 28514442, 33961781]; CEP72 (IntAct/BioGRID) [PMID 28514442, 33961781]; CKAP4 (IntAct/BioGRID) [PMID 28514442, 33961781]; CLK2 (IntAct/BioGRID) [PMID 32707033]; CNKSR2 (HPRD) [PMID 16637659]; CORO2A (IntAct/BioGRID) [PMID 28514442, 33961781]; CRAT (IntAct/BioGRID) [PMID 28514442, 33961781]; CYSRT1 (IntAct/BioGRID) [PMID 32296183]; DEPDC1B (BioGRID) [PMID 25458010]; EFNB1 (IntAct/BioGRID/HPRD) [PMID 11301003, 28514442, 33961781]; EFNB2 (IntAct/BioGRID/HPRD) [PMID 15458844, 28514442, 33961781]; EFNB3 (IntAct/BioGRID) [PMID 28514442, 33961781]; ESR1 (HPRD) [PMID 12198596]; GLS2 (HPRD) [PMID 16637659]; GNA11 (BioGRID/HPRD) [PMID 9858594, 12193720]; GNAI2 (BioGRID) [PMID 12193720]; GNAI3 (BioGRID/HPRD) [PMID 9858594]; GORASP2 (IntAct/BioGRID) [PMID 21516116, 25416956, 31515488]; GRIN2A (HPRD) [PMID 16637659].
RGS3 interacts with HES4 (IntAct/BioGRID) [PMID 20195357]; HIPK3 (BIND/HPRD) [PMID 15231748]; HMGA1 (IntAct/BioGRID) [PMID 30021884]; HMGCS1 (BioGRID) [PMID 19953087]; IRF5 (IntAct/BioGRID) [PMID 21903422]; ISCA1 (IntAct/BioGRID) [PMID 28514442, 33961781]; ISCA2 (IntAct/BioGRID) [PMID 28514442, 33961781]; ISG15 (BioGRID) [PMID 16884686]; KCTD17 (IntAct/BioGRID) [PMID 28514442, 33961781]; KCTD2 (IntAct/BioGRID) [PMID 28514442, 33961781]; KIAA0232 (IntAct/BioGRID) [PMID 28514442, 33961781]; KLHL23 (IntAct/BioGRID) [PMID 28514442, 33961781]; KLHL24 (IntAct/BioGRID) [PMID 28514442, 33961781]; MAPK12 (HPRD) [PMID 16637659]; PAX6 (HPRD) [PMID 16637659]; PDLIM7 (IntAct/BioGRID) [PMID 28514442, 33961781]; PLSCR1 (IntAct/BioGRID) [PMID 25416956, 31515488]; PRKN (IntAct/HPRD) [PMID 16637659, 32814053]; RBAK (IntAct/BioGRID) [PMID 28514442, 33961781]; REL (IntAct/BioGRID) [PMID 28514442, 33961781]; RPL7L1 (IntAct/BioGRID) [PMID 30021884]; SCN5A (HPRD) [PMID 16637659]; SEPTIN10 (IntAct/BioGRID) [PMID 28514442, 33961781]; SEPTIN11 (BioGRID) [PMID 33961781]; SEPTIN2 (IntAct/BioGRID) [PMID 28514442, 33961781].
RGS3 interacts with SEPTIN8 (IntAct/BioGRID) [PMID 28514442, 33961781]; SKAP2 (IntAct/BioGRID) [PMID 28514442, 33961781]; SMAD1 (BIND) [PMID 15761153]; SMAD2 (BIND) [PMID 15761153]; SMAD3 (BIND) [PMID 15761153]; STAG2 (BioGRID) [PMID 31010829]; UACA (IntAct/BioGRID) [PMID 28514442, 33961781]; YWHAB (IntAct/BioGRID/HPRD) [PMID 10862767]; YWHAE (BioGRID/HPRD) [PMID 11985497]; YWHAQ (IntAct/HPRD) [PMID 10862767, 16160139]; YWHAZ (IntAct/BioGRID/HPRD) [PMID 11985497, 16160139, 20347994]; ZKSCAN8 (IntAct/BioGRID) [PMID 28514442, 33961781]; ZNF24 (IntAct/BioGRID) [PMID 28514442, 33961781]; ZNF324B (IntAct/BioGRID) [PMID 28514442, 33961781]; ZNF397 (IntAct/BioGRID) [PMID 28514442, 33961781]; ZNF446 (IntAct/BioGRID) [PMID 28514442, 33961781]; ZNF460 (IntAct/BioGRID) [PMID 28514442]; ZNF629 (BioGRID) [PMID 33961781]; ZNF646 (IntAct/BioGRID) [PMID 28514442, 33961781]; ZRANB1 (BioGRID) [PMID 35944360]; ZSCAN30 (IntAct/BioGRID) [PMID 28514442].